heteroduplex DNA loop binding
Aspergillus nidulans FGSC A4, Gene Ontology annotations

Binding to a DNA segment containing a loop. A loop occurs when DNA contains a large insertion or deletion that causes a region of unpaired single-stranded DNA to loop out, while the rest of the DNA is in a paired double-stranded configuration.

Identifier: GO:0000404
Parent terms: is a DNA secondary structure binding; is a DNA insertion or deletion binding
Aspect: molecular function
Evidence codes: IEA electronic annotation

Genes annotated directly (1):
- ANIA_00604 (UV-endonuclease UVE-1): enables, IEA
